# positive regulation of establishment of protein localization to mitochondrion

Organism: Homo sapiens
Source: Harmonizome dataset GO Biological Process Annotations
Set type: biological process
Association: gene-biological process associations from curated gene annotations
Measurement: association by literature curation

Any process that activates or increases the frequency, rate or extent of establishment of protein localization to mitochondrion. (Gene Ontology, GO_1903749)

Genes (26):
DYNLL1, E2F1, BCL2, PDCD5, YWHAH, BAD, SFN, YWHAQ, CASP8, TFDP1, PPP3R1, AKT1, YWHAE, YWHAZ, MAPK8, YWHAG, PPP3CC, BMF, NMT1, BID, GZMB, BCL2L11, PMAIP1, YWHAB, TP53,
DYNLL2

Link: http://amigo.geneontology.org/amigo/term/GO:1903749
